# phosphatidylglycerol metabolic process

Organism: Canis lupus familiaris
Source: Gene Ontology annotations
Aspect: biological process
Evidence codes: IBA biological aspect of ancestor; IEA electronic annotation; ISS sequence or structural similarity

The chemical reactions and pathways involving phosphatidylglycerols, any of a class of phospholipids in which the phosphatidyl group is esterified to the hydroxyl group of glycerol. They are important constituents of cell membranes.

Genes annotated directly (8):
- PLA2G2F (phospholipase A2 group IIF): involved in, IBA
- PLA2G2D (phospholipase A2 group IID): involved in, IBA; IEA
- PLA2G15 (phospholipase A2 group XV): involved in, ISS; IEA
- PLA2G1B (phospholipase A2 group IB): involved in, ISS; IBA; IEA
- PLA2G2E (phospholipase A2 group IIE): involved in, IBA; IEA
- PLA2G2C (phospholipase A2 group IIC): involved in, IBA
- PLA2G3 (phospholipase A2 group III): involved in, IEA
- PLA2G10 (phospholipase A2 group X): involved in, IBA; IEA

Further genes annotated to more specific terms (8):
- HADHA (hydroxyacyl-CoA dehydrogenase trifunctional multienzyme complex subunit alpha)
- PGS1 (phosphatidylglycerophosphate synthase 1)
- PLA2G6 (phospholipase A2 group VI)
- PNPLA8 (patatin like phospholipase domain containing 8)
- PTPMT1 (protein tyrosine phosphatase mitochondrial 1)
- TAFAZZIN (tafazzin, phospholipid-lysophospholipid transacylase)
- TAMM41 (TAM41 mitochondrial translocator assembly and maintenance homolog)
- THEM5 (thioesterase superfamily member 5)

Identifier: GO:0046471
Synonyms: phosphatidylglycerol metabolism
Parent terms: is a glycerophospholipid metabolic process
Child terms with annotated genes: phosphatidylglycerol biosynthetic process (3); cardiolipin metabolic process (8); phosphatidylglycerol acyl-chain remodeling (1)
